# pituitary (part 2 of 3)

Organism: Homo sapiens
Source: Harmonizome dataset GTEx Tissue Gene Expression Profiles
Set type: tissue
Association: gene-tissue associations by differential expression of gene across tissues
Measurement: gene expression by RNA-seq

A small oval endocrine organ that is attached to the infundibulum of the brain, consists of an epithelial anterior lobe joined by an intermediate part to a posterior lobe of nervous origin, and produces various internal secretions directly or indirectly impinging on most basic body functions. (BRENDA Tissue and Enzyme Source Ontology, BTO_0001073)

High expression, continued:
NDUFAF3, UNC50, STC1, FAM222A, ZCCHC7, ADH5P3, UBXN7, MSI2, PCDHB14, TMEM222, FAM66E, HARBI1, HES5, FAM169A, POM121L2, TSC1, RSPH1, LINC02210, CBX4, MIR1225, TAGLN3, MAGEA1, OR3A1, R3HDM2, SNORD20,
PTGR3, LINC00867, EYA3, THNSL2, RHBDF1P1, MYT1L, SMARCE1P5, QRSL1P3, PTCD3, RABEPK, FAM3A, NRL, PRPF8, SCGN, RNA5SP47, ISCA1, PEG10, STXBP1, UBE2S, ZNF551, MIR600HG, ZNF439, PSPH, PEX12, TMEM259,
CERS5, TBCK, PHB1P13, PRPF39, NFYAP1, TUBB7P, SNX18P5, ZNF32-AS1, AHI1-DT, DSCAML1, LYRM2, AP4B1, SCAMP5, MIR611, ZNRD2-DT, MARCHF8, MMD2, ORAI2, PPT2-EGFL8, GPR158-AS1, TRIM39, DYNLT2B, PARD3-DT, PCNX4, KATNIP,
PCDHB3, IRF2BP1, DNAAF4-CCPG1, RUFY3, RAB26, ATXN7L2, DNAJB2, GNG4, CNIH2, ENPP5, RPL12P37, PCDHA5, C6orf118, ANKRD20A3P, EDEM3, SMARCD3, CLVS1, TNP2, EGR4, NAXE, IFT70A, UBXN11, CRTC1, ZNF174, P3H4,
APLP1, ATXN8OS, ANKRD20A7P, CT45A3, MTND1P2, ZNF182, DNTT, EXOC7, YEATS2, KIF3A, SAFB2, FLCN, SYT16, PPIHP1, SHC2, ARFIP2, DNAJB9, CLASP2, TMEM145, MRPL55, ZDHHC8, INPP1, OCRL, ZGLP1, SCN8A,
OSTC, RPS20P33, USP27X, CIMIP6, PCDHB18P, CCDC183, GDI1, GDAP1, SENP2, ELOBP1, LINC02693, GPR139, KCNB2, NEK4P2, MICU2, ROPN1B, NEK4, KRT18P17, RPL5P8, SEC23B, TTC14, TRMT2A, RPS27AP3, LUZP4, ALMS1P1,
TMEM161B-DT, TRAPPC13, COL20A1, GPR162, DNAH6, PWRN1, GPRASP2, OR13D1, RPL5P28, SYP, LRRC42, RHO, OR52E4, PWRN2, SRP68, PRMT7, NBPF4, ZNF432, PAIP2, KISS1R, LMLN-AS1, THYN1, STX18, GSPT2, ZNF235,
RBMXL3, PTMAP1, MIR639, RAB3C, MIR637, MTND5P16, DBIP1, SCYL2, PSMG3-AS1, COX7A2P1, UPF3B, CEP15, RHBDL1, GABARAPL1, MIR4458, CDC42P1, SKINT1L, HGS, RFNG, RNA5SP146, CLSTN3, TRBV23OR9-2, ZNF154, C1QTNF4, GNAO1,
GALNS, TCEA2, SRSF5, ATN1, LINC00923, PEX39, DENND4A, HMGB2P1, ACTR6, TMEM208, ZNF648, EIF4E1B, SARAF, ZFP90, C16orf46, MIA, NPW, VEPH1, LAIR2, DGKE, RPL35AP26, FSD1L, ASPHD1, PDCD2L, GKAP1,
RSPH4A, WDR6, BEX4, VOPP1, ANKRD20A19P, CDIP1, GPR158, ZNF233, CDC42P4, INPP5F, PIEZO1P2, APBB1, FCF1P3, GPHB5, USP17L22, LOC124685, FAM171B, RGL2, ZNF197-AS1, HADHAP1, POLRMT, SNORA71D, FBXL19, KY, NECAP1,
RGPD2, DNM1P38, ATP5IF1, FUNDC1, ATP6V0E2, ZNF229, MFSD6, NMNAT2, MEA1, ELP5, CIBAR1P1, YAE1, SYS1-DBNDD2, AHCYP3, CPLANE2, RTN4RL1, AGAP10P, RNU6-42P, FGF14, AZI2, TMEM266, KRT18P31, PRELID3B, TBPL1, ATXN10,
VWC2L, TRIM46, HSD11B1L, MIR29C, ZDHHC22, SPICE1, DLG4, VPS37C, TFG, MARS1, CHRNB2, FBF1, LSS, LINC00205, PROKR2, DOK7, PKD1L3, ZNF883, LINC00487, VPS11, ADGRL1, UQCC2, DNAJC27, OCIAD1, CFAP210,
FEV, EXOSC6, POLR2K, KLF16, IQSEC3, METTL25, MTND5P2, SPAG1, RIMS4, SYT13, PHF2P2, LINC00404, ADGRA1, ARHGEF33, EFCAB7, KIAA0087, TPT1P1, NAP1L6P, CSNK1G2, SRCIN1, PRMT6, UBXN7-AS1, MIR4784, PGBD4P5, SLC32A1,
MAEA, NPM1P21, TRUB2, NSMF, CELF4, LETM2, GNAL, SSU72, SYT3, VPS26AP1, R3HDM1, RPS24P14, HIGD1AP17, NVL, LINC01933, INTS6L-AS1, CCDC34, PJA1, NBPF2P, BEND5, KIFAP3, RPL39P40, ZNF25, SOX1-OT, RUBCN,
TSPYL2, CYP46A1, VN1R5, ADAMTS13, LINC00567, ARHGAP44, CEP41, EVI5L, PLPPR4, JPH3, PTP4A2P2, ZNF550, SYP-AS1, MYG1, BCR, MCOLN3, NALCN, HAR1A, ELAVL4, THAP9, MAU2, ILKAP, TPRG1L, TMEM59L, BBIP1,
ZNF862, COPS6, H1-8, LINC00571, GABRG2, KLHL1, GPRASP3, PKD1P6, RNA5SP283, STRC, HLTF, FAM47E, ACTR3B, STMN3, CPNE9, ST18, TULP4, OGFOD2, ZNF587P1, LSM7, HMGB1P45, TUBA3GP, RNU5E-10P, RPL5P3, TANC2,
MAPK8IP2, CALM2P3, POLR3E, ZMYM6, MNS1, PAN3-AS1, PCDHA3, MMP13, ZER1, TMEM97P1, FBXO41, EEF1A1P30, YPEL4, ADGRB1, DSTNP5, ATG4B, TMEM201, SLC16A8, AURKC, ELAC1, SORCS3, TMEM231, SNTG1, RANGAP1, LINC00664,
COPS9, ABCA5, PRLH, PNMT, PQBP1, FAM217B, SOHLH1, AMER2, RPS23P6, SNAP91, COL4A4, OR2L5, LMNTD1, SNX18P8, SPAG8, VPS45, LRRC73, NAP1L5, LRRC49, DPYSL5, LUC7L, TMEM151A, RN7SL4P, AKAIN1, PIGX,
CIAO3, FEZF1, SDHCP4, GNAT1, SNORD116-23, PIERCE1, ZNF460, PMS1, OR13J1, RPL29P7, CCDC175, SEZ6, POTEF, CTNNA2, VMA21, CIBAR1, B3GNT1, ZNF285CP, DYNLT2, JAKMIP2, CT47A12, BSN, CPLX2, RASL10A, TBC1D8B,
SLC35B1, SMIM17, POLB, FOXG1, TEKT4P2, DYRK1B, GPR52, HAUS1P3, CEND1, NOL4L, STAU2-AS1, OTOA, PCDHAC1, SMIM45, YTHDF1P1, PLEKHA1, TMPRSS7, LINC00635, PURG, NRSN2, PTPN20CP, ZNF843, LINC00870, ELP1, RPS26P34,
COX7A2L, TRIM67, HPRT1, TDRD9, TMPRSS6, CACNG2, SEZ6L, RALGAPA1P1, CAMKV, OLFM3, RXFP3, NAP1L2, CASKIN1, ADGRB2, SCOC, SNCB, MIR4263, SYN1, TNR, PDZD9, ELAVL3, DPF1, NSF, CACNG7, OTX2,
ZIC3, PCNT, ANAPC1P1, CEL, COPS3, MAP3K10, SLC39A12-AS1, GNG3, MC2R, SLC39A12, C2orf80, KCNJ9, HTR5A, HRH3, SYNJ1, TMEM235, SCRT1, SLC12A5, DNAJC6, NCAN, DLGAP3, RAB3A, RLN1, PRSS51, MOAP1,
SERPINI1, GARS1, KCNC1, NANOS3, NCDN, MYBPHL, SHTN1, ENO2, KIF5A, HTN1, ARMCX4, ABCF3, GABRD, SNAP25, APC2, KRTAP5-4, IDUA, RIT2, SRRM4, BTBD8, ADD2, MFSD8, SSX2IP, ANKS1B, RESP18,
FEZF2, ETNK1, VSTM1, LRPAP1, BRD2, TRIM9, ELAVL2, PIH1D2, NPPA-AS1, ADAM20P1, LINC01551, GRM5, CDK9, SCAMP1, KLHDC3, GRM5-AS1, LINC01014, PDYN, NSFP1, TPTE2P5, OSTCP2, GBX2, MAGEE1, HDAC8, ALKBH5,
IDS, NKIRAS1, CLRN1, STX1B, NAPB, HPF1, A1BG, PDZD4, SV2A, MGAT5B, ANKRD19P, CDC34, TRIM37, CAMTA1, TTC9B, CORT, TOMM7, SULT4A1, CYB561D1, ZNF146, C1ORF134, MAPK8IP1, STUB1, CFAP96, ZP3RP,
EVL, TLX3, GABARAPL2, CREBL2, ALG1L7P, JARID2-AS1, PSPN, CELP, FIZ1, SHISA7, COMMD8, FBXW4, USP34, INTU, HPCA, FBXL16, ZNHIT2, PNMA2, ACSL6, PPP2R3C, TAS2R46, DRC1, USP36, ZIC5, LINC00863,
RPL9P18, ENPP7P11, MTRNR2L5, KCNU1, NBPF6, DCAKD, ATXN7L3, CHCHD2P6, TMEM121, DMTN, WDR7, SPRYD3, CUL9, NECAB2, TAF7, TSTD1, MAN2C1, ACP1, ZNF346, ZNF582, SNORA81, MTCH1, LMTK2, ZNF487, GPRASP1,
ALS2, BLCAP, RNF7, SLC9B1, SNPH, CACNA1D, SRSF10P1, PIP5KL1, SYNGR3, FAM90A11, OR2L6P, ZC3H12B, CFAP263, HMGB1P19, JAKMIP1, OTX2-AS1, ARMCX6, ZNF263, PLSCR5-AS1, KCNJ5, CASP9, CCDC13, SCAND3P1, DCTN1-AS1, AHSA2P,
HM13-AS1, BAALC, CYP2D7, PRR29, PHKA2, KCNK9, SRRM3, ERICH3, LRRN2, PRKCG, CRB1, KIF5C, C22orf46P, FAM27E5, CACNG5, MKRN7P, SUPT20H, DELEC1, SOX1, UNC5D, HCN2, SEC24B-AS1, MAGEE2, IL13RA2, MIR378D2,
RPL18AP2, CGB5, HSPH1, ZFYVE9P1, KCNK12, DCLK2, ECEL1, VAX1, NUDT16L1, ZNF334, CHN1, GJD4, OTUD7A, BBOF1, RPL23AP23, TAS2R64P, TRIM60P14, RTN1, INTS6L, SEPHS1P1, YIPF5, LIN37, PPP2R5B, ZNF705A, MAP2K4,
CRYGB, RNF32, KIF6, ATP6V0E1, CAPN10, IL21R-AS1, SEPTIN12, KIFC2, RLIM, TMEM33, ENKUR, CABLES2, RBM26, NAP1L3, NPPA, USP16, WDR37, FAM90A26, CDX4, SATB1, LRRC52, ZNF875, PLEKHA6, ZNF658B, SYNE1,
RRAGB, GSTO3P, GAA, PTPMT1, TMEM44-AS1, UBL4B, NPIPA7, GOLGA7B, SPANXA2-OT1, SLC6A15, OLFM1, FAM90A20, SPAG5-AS1, COL18A1-AS1, MRLN, TRMT6, RPL7P5, INHBC, ZNF224, SNORD116-9, ZNF335, FAM219A, ATP1B3P1, SNRPGP3, ATP11A,
MTUS2-AS2, PNMA8B, NOP58, GGN, CDH12, MRPS21P3, KMT2B, RASD1, HNRNPCP1, EBAG9, EIF1B, TRBV26OR9-2, DAD1, TNFRSF11A, DNAJC7, PCNPP1, ZNF571-AS1, INSM2, YBEY, FANK1, RAPGEF4-AS1, GOLGA4, C10orf53, LSM3, CEP44,
HNRNPKP5, ODR4, SYNRG, BCDIN3D, EPHA8, SYNPR, TSPYL4, PRR5, ZNF418, PROSER2-AS1, SLC44A5, PRDM12, DUSP26, MIS12, GARIN5A, MIR3682, GRIK5, PAXX, PSMD10, IFT140, SEC22B, PATE4, KCNG4, IL11, SLC9A6,
PCDHB10, MACROD2-AS1, ATG4A, EPRS1, ZNF470, RBM4B, EFR3B, LINC00051, HMX1, TXNDC15, IFTAP, CFAP20DC, ZDHHC2, TBC1D24, RNA5SP462, HLA-V, PRH2, PSD2, ZNF33A, FRG2, SNORD19, HGFAC, RMST, KCNMB3P1, MAP3K9,
FAM90A12, LMNTD2, GABRG3, MTRNR2L4, ATP6V0E1P1, DNM1L, PCDHB13, GNAZ, MIR29B2CHG, PRKAR1B, NAALADL2-AS2, CASC2, HEATR6, ZBTB20-AS4, ZNF655, CECR2, GAD1, CHRNA9, DDX24, CEP295, TUB, XKR4, ACTR10, ANKRD18CP, FGF19,
AGAP5, ZNF528, PCDHGB8P, CPE, KCNQ1-AS1, SKAP1, WNK3, ZRSR2, PCBP2P1, BBS12, CRELD2, MAP3K12, YWHAZP4, H2AZP1, ZNF444, ITIH2, RPP38-DT, PTRH1, DRC11, RN7SL1, RECQL5, SLC18A3, EIF2S2P2, REM2, HECTD4,
RUVBL2, SPAG17, CIC, GPX7, TOGARAM1, TTTY15, MGAT4C, MRPL54, SNORD124, CXXC5, COL28A1, NANOS2, MSANTD1, TOX2, OR13E1P, PTN, AGAP7P, DYNC2I1, GRIK2, SH3GL2, RSKR, PPIL3, CLVS2, RBP3, OR2L13,
SCN2A, WRAP73, CFAP54, PHKA2-AS1, GRIA2, ZAR1, LRWD1, PON3, SDF2, PNMA5, GPR137C, FAM153A, TERF1P3, PARK7, FSD1, SLC25A24P1, PPM1L, MIR4313, MKKS, CUZD1, CHCHD2, RYKP1, KIF9, DEF8, MYO7A,
ANKRD20A1, DNAJC12, CPNE6, SNAP23P1, PRPS1P2, ZNF135, IGLVIVOR22-1, AP2B1, CACNA2D2, RRP12, MCF2L2, R3HCC1, ZNF721, SEC61A2, TBC1D3P1-DHX40P1, AP4B1-AS1, HCRTR1, STOX1, MRFAP1L1, CDH12P4, SIK3, SEPHS1, NCOA7, MYO5A, RANBP3,
PPP1R10, MTHFD2P1, PDCD5, PAX6, TBCB, RNASEH2C, FLYWCH2, SMDT1, PPP2R2D, CFAP65, KHDC4, CNNM4, PEX5L-AS2, ZNF839P1, ZFYVE28, RAD23BP1, TAS2R13, CEP19, LINC00442, SYT11, LINC01600, NUDT15, DLGAP1-AS2, RGS7, TPPP,
PRRG2, MAP2, PRR23B, DCAF13, SDIM1, SLBP, EFCAB12, RNF214, PAFAH1B3, ERI3, RWDD3, ZNF35, HMGN2P35, ZNF688, KCNK1, RAD9A, KLRA1P, SALL2, EDF1, EML5, THEM4, MAGEC3, DDX11L1, PIP5K1A, CLCP1,
DNM1, TTI1, MYDGF, MSANTD2, CNTN2, SNAPC1, ACP6, MIR940, DPRXP5, SLC9A7P1, CHID1, CFAP57, LOH12CR2, TAF15, ST7-AS1, CNTNAP1, POLD2, CCDC90B, SLC38A6, MAPKBP1, CASD1, BECN2, UBR4, TRIM27, PHB1P4,
KCND3-IT1, NEIL2, CAGE1, HIP1R, ABHD8, FAM167A, AP3M2, PLS1-AS1, TEF, ALKBH7, C14orf132, KLHL2P1, TOLLIP, ANKRD24, LYSMD3, TEX15, PYCR2, GFAP, PCGF7P, OPRM1, DCAF5, PACSIN1, UCN3, BTRC, PCDHA14,
SYNE1-AS1, OBP2A, RNPS1, MIR922, NRAV, DNAAF11, NIPAL2, HCG25, ASB4, RPL5P21, RNA5SP491, TUNAR, ZNF32, POU5F1P6, MRGPRG, PPP2R2B, ERCC2, RBMY1A3P, UBE2MP1, NEBL-AS1, PRPF40B, HIRA, ZNF807P, ALOX15, ZNF879,
CNTNAP4, MRGPRG-AS1, LONP1, HMGN1P16, LMAN2L, NDUFA3, ERH, MIR4688, C5AR1, LINC00882, STUM, ZNF596, TSPAN17, CTXN3, BSND, SGSM3, TCEAL7, KCNC4, MRPL42, DEDD2, UBE2SP1, OR5M9, RABL2B, ABI2, MIR1224,
GLIPR1L2, HEXIM2, FKBP8, APTR, VPS53, SAMD3, COX7A2, GGPS1, RNA5SP187, C22orf15, NRG3, ATP6V1G1P3, LINC00596, TMEM163, HNRNPA1P64, ATP5MKP1, ADCYAP1, MIR181C, RGS17, GSTA4, SMIM1, FOXD4L1, WHRN, BCAR4, ATG12,
UTP18, HULC, IQCK, MTUS2, UBE2V2, COQ6, ZNF83, PHACTR3, SPAST, KRT18P48, ZNG1B, C4orf50, OR7E125P, CLGN, NELL1, HMGN2P4, SLC34A3, PFDN6, FTH1P25, SERP2, MAN1C1, POLR2F, KCNH6, GFPT1, PDXP,
BEX3, NAE1, CCNO, ANKRD18A, CC2D1B, MIEF2, FAM90A5, VWA5B2, GPR75, HDLBP, FAM241B, WDR11-DT, FBXO31, PNMA1, HNRNPA1P25, IZUMO4, RAB40AL, PCDHAC2, ANKZF1, OR2L3, ZNF606, EPIST, RNU1-27P, NSD1, MLN,
PGM3, MRPL23, ATG9B, ALKBH6, KIF24, ASB16, ZBTB25, MAPK12, NAPA-AS1, RXYLT1, CCDC159, SPINK9, UPRT, LMO1, PFDN5, SEPTIN5, SLC4A9, MAP3K13, ATP6V1H, CBX1P3, DBF4B, HTR6, DALRD3, ARSG, C12orf57,
CNTN5, PTP4A1P2, MYL6P2, CCNP, CEP43, PI4KAP1, P2RX6, GOLGA8UP, DDX51, UBE2SP2, CHRNA1, SAXO1, PPIAP26, CHIC1, CSNK1G1, ATP1B2, AGBL4-IT1, MAP1S, LINGO4, ACSBG2, EPHA10, USP5, CEP162, TBCD, SNAPC5,
SLC37A1, NIN, INHBE, YWHAQP7, IGBP1P1, IGDCC3, LSP1P2, LINC00648, CDK2AP2P1, SNORA49, SNORA30, EIF3KP1, NFASC, CALHM1, CCDC144NL, PIN1, UQCC1, SLC22A13, MAGI2-IT1, DBH-AS1, BANP, HINT1, FIG4, MIR5047, NKRF,
BTBD19, FGF12-AS2, KRT18P59, CCDC110, LRRC4B, DPPA2, ZNG1E, FTLP15, SNRPF, MRFAP1, AASDH, NSUN5P1, DBP, TM9SF4, CEP104, SLC25A25, CHD1L, FBLN7, ZNF860, EEIG1, MUC19, DNAAF4, MLF1, ZBBX, ABHD6,
GRM4, CHI3L1, ARG2, MYL6B, DPYSL4, MRPL51, SBK1, OR5BH1P, DMAP1, ANKRD34A, DPY19L2P1, CFAP53, PDXDC1, ERCC1, ST13P13, TSSK1A, APBA1, CFAP144, TAS2R31, UFM1, PRKACB, FXR2, CLK2, CFAP61, CHM,
TMEM8B, VN1R51P, PAK3, NKX2-4, YY1AP1, HNRNPA1P61, IKZF4, TATDN2P1, SMC6, CIMAP1C, MTND1P9, GPR151, TRAF3, ODAPH, AP2M1, SMARCA1, EID2, LGR6, GPHRA, H4C3, NXF5, SETD1A, RHEBP3, NOL6, SNTG2,
UGT3A2, TDRD15, PLCXD2, ZNF280B, PMS2P3, ARHGAP39, STH, SLC4A10, KIRREL2, AMPD3, TRIM13, PPP1R27, RAB27A, TTLL10, RAB24, PARP1, MESD, FUZ, PNISR, DCLK3, ZNF582-DT, PEX1, MROH5, CCDC162P, FAAH2,
PROSER3, CFAP418, HIC2, LRRC8D, LRRIQ3, PRELID1P2, KIF3C, POLR3F, RPS7P3, UNCX, UBAC2-AS1, FOXD4L6, MTX2, DYNC1I1, KLHL22, MCFD2P1, TOP3A, RAB11FIP3, YEATS4, RPL3P5, SHANK1, PDXDC2P-NPIPB14P, OR10D1P, VDAC1P12, SAXO2,
RAB3IP, NAP1L4, ZNF671, ZNF331, SRP14-DT, ZNF197, ITGB3BP, TSPYL6, APOO, CTNND2, ZNF732, CFDP1, TAS2R43, CYP2D8P, PPME1, LINC01547, ENOSF1, GEMIN8, FAM135B, NDUFAF7, C18orf32, RNA5SP513, PDPK1, SYN3, HSP90AB2P,
SNORA50A, DLG2, LHFPL5, DNM3-IT1, ANKHD1, ZNF121, ERCC6L2-AS1, CENPV, MRPL22, FNDC10, OR51J1, ALG13, CCSAP, ZFP69B, DCUN1D5, SLC25A32, SNRPD1, TMED3, PPP1R3F, USP35, SNX18P3, TMED4, PTPRA, CHST12, ARTN,
SAMD12, MORN3, NUTM2A, POTEA, RCN1, OR7E154P, CDC42BPB, TSPAN6, RTL1, TECPR1, NRCAM, KCNJ3, MAPT, GRK6P1, ESPNL, C13orf42, LRRC43, MTHFD2L, HSF1, LINC00265-3P, IRGC, CACNG6, UBE2J2, NAPA, PTS,
DCBLD1, PLEKHB1, LARS2-AS1, DMP1, RPL6P27, PHOSPHO2, CA10, POTEI, CERS1, STRIP2, MRPL50, CAMK2B, SNRPN, PGAP2, NUDT9, EPCIP-AS1, HNRNPA1P35, CDK3, MIR631, AGK, ZNF780A, TPTE2-AS1, NUPR2, LEMD2, WDR31,
PARP2, PVR, EFHC2, FMR1-AS1, E2F4, KDM4E, N4BP2L1, VSIG1, HCRT, NOVA2, MTHFD1P1, MTA1, OSBPL6, MIR1324, PEBP1P1, PANX2, ATP6AP1L, MOV10, MED29, EPS15P1, RB1-DT, FAM234A, USP17L12, FAM153B, GPR153,
CHD7, SNORD116-14, ZNF461, KCNN2, NCR3LG1, PCDHGC4, VPS52, MAP3K7, KCNQ1DN, NLRP5, SMR3B, ASTN1, S100A11P2, TMEM254-AS1, PIGF, INVS, SNORD127, PRDM14, FGF14-AS2, HSPA4L, KRTAP5-3, SLC12A1, RPL27AP, ZSCAN12P1, PCDHA12,
CCDC86, USP22, LIAT1, MFF, YBX1P7, SLC26A1, SPATA31H1, LRTM2, FGF17, TMEM167A, TAOK3, CD200, NDN, LINC00494, TRAM1L1, PABPC1L2A, CPLANE1, FAM131C, GS1-279B7.1, ATP2C1, OAZ2, SUCLA2P3, FAM81B, AAK1, CCDC78,
RFPL1S, ENKD1, GLRB, LINC01465, NPAP1, USP32P2, ZIC2, SAR1AP4, LRRC37A6P, SS18L1, ATMIN, ABAT, FOXRED1, MB21D2, MIR124-1HG, MYO5BP2, RUNDC1, MIR5090, NPBWR1, PCDHA11, H2AZP5, RIMS1, RITA1, MZT1, UPF3AP2,
PCDHA9, SRP14, GABRG1, RNA5SP195, KATNAL2, RNF7P1, PRSS54, NUCLEOLINP1, VPS39, CCDC81, ALPK3, DRGX, POM121C, PCNPP4, KIF21A, GALNT14, SNHG28, OR2B8, DHX36, DLEU1, IGIP, LINC00957, FBXW11P1, ARK2C, HIRIP3,
THNSL1, DGCR5, SLC35F3, ELP2, DVL2, PABPC1L2B, CDS2, MTND1P32, PER2, SPG7, STOML1, ATP5MC2P4, CENPVL3, TEX29, CNTNAP2, RPS20P22, CFAP90, OR1D5, MIR23C, LINC00347, OPCML-IT1, NPM2, ZIK1, SLC22A14, HTT-AS,
ZNF48, RPS27P12, HCN4, LINC00207, POMK, RPL6P8, OTUD5, MIR124-2HG, MIR503HG, PPP1R42, POLR1HASP, UNC119B, MYO5BP1, CREM, KRT18P20, PLEKHG4B, SKIL, ANKRD20A2P, RPL5P25, RNU5B-1, CEP72, DPH7, KRT8P43, RNF151, DENND2A,
ANKRD45, TAS2R14, UBXN6, DBIL5P, RPL35P6, MNAT1, SPATA31C1, ZNF517, GPX6, RN7SKP9, SLC16A1P1, KCNH2, HMGN2P38, HSPA8P14, SPAG4, ZNF429, B3GALT5-AS1, OR3A3, MTND2P2, SIX1, KLHL32, TCAF1, ZSCAN9, GLRA2, IFRD1,
LAMTOR5, HNRNPA1P42, NUP205, SPATA17, PLCB1-IT1, PTP4A3, RAB6B, TAS2R30, BAGE2, AGO2, CRIPT, ZCCHC3, CDK5, TGIF1P1, MIR433, WEE2, CD8B2, MYL6P4, RBM33, RAB40B, PABPC1P11, RPL32P33, CD79B, CLCNKA, FTLP1,
RNF41, AFF2-IT1, RBM5, SNORD111, ATP6V0D1, BSDC1, SCRN3, OR2H2, DDX39B, QRSL1P2, DNAAF1, GRK1, SNX14, ZNF628, ACAD10, SNORD14C, BSX, ZNF365, DGKI, HACD3, FAM234B, FBXO43, PRR19, DNAI3, CNNM1,
TTLL4, RPL34-DT, C10orf95, NT5C3B, GLB1L, RPS24P12, VN1R90P, KHDC1P1, SLC46A1, DRC2, OPCML, CLTCL1, YIPF3, TPGS1, CEACAM16, NAA10, ANKEF1, GLRA3, STK32C, UNK, FGF23, CA11, ATP1B1P1, NME5, IQSEC2,
IL5RA, LRGUK, TMEM230, DNER, SARM1, ARMCX3-AS1, TPSG1, HERC2P7, TPCN1, DGCR6L, STK25, RAB5CP2, GLS2, SNX18P25, EWSAT1, METRN, RND2, H2AZP6, MCHR1, CYB561D2, COL9A1, AMMECR1LP1, LINC00473, PLD6, RPL7AP26,
SMIM8, C1orf53, HIVEP3, H2AC15, TMEM191A, P2RX6P, CLOCK, ISCA1P4, TENM3, ORMDL1, OTOL1, HMX3, MDK, PRMT1, BRSK2, DNM1P28, RPPH1, POM121L8P, CLCN3, DLEU2, RFK, NEFM, SNORA9, B4GALNT3, SNRPGP5,
OR1L3, GOLGA8IP, DUX4L9, PIH1D1, ADGRV1, RWDD2A, MRNIP, SART3, SNORD14D, EIF2B4, PPOX, OSER1-DT, DNM3, SYT9, RPL5P18, CYFIP2, TSPY2, SNORD90, NUDT5, HMGB3P7, FAM220CP, N4BP2L2, PBX2P1, PCDH15, TGDS,
HELZ, CCDC177, TBC1D25, EXD2, GPATCH8, BPIFB6, SBDSP1, CCK, PAK6, RPL30P13, RPL37AP8, PEX5L, RPL9P2, TUBGCP2, MYO3A, PHYHIP, ENOPH1, TMEM132D, ZNF815P, EIF3EP1, UFSP1, UCKL1, TMEM178B, PAX7, GAPDHP27,
OR5M3, MIR181D, KCNA5, ZNF543, EIPR1-IT1, NBPF25P, CCDC179, LRRTM4, METTL23, HDHD2, DIRAS1, STPG3, GUCY2F, RPL35AP35, CNMD, SPATA6, SIRT6, PTGER4P2-CDK2AP2P2, LMAN1, RNA5SP477, LINC00279, STARD3, IGFBPL1, SBF1P1, GDPD1,
MEIOB, DPY30, OPA3, GNG7, FNTA, RPL35AP31, UBE2K, RAB4B, MAP7D2, CACNA1A, NUP62CL, COX4I1P1, RNU4-1, QTRT1, TBC1D3F, C2CD4D, E2F6, ZNF286A, RIMS2, FAAP100, SELENOT, ZIM2, KCNA4, GOLGA2P5, ISCU,
ALG1L14P, SYNGR4, OR51B2, MTND5P12, MLLT3, SASS6, CIMIP5, MSX1, CNTN3, STARD3NL, LINC00574, CD2BP2, TDRKH, HIGD1AP8, BRINP2, ZMYND19, HHLA1, TAS1R3, CAD, ERCC8, PEX5L-AS1, VPS26BP1, DMAC1, SYF2P2, DNAH5,
ZNF213, RNA5SP44, ARMC5, EXOSC10, LINC00847, CCDC148, CLCN7, MORF4L1P5, TPH1, RPL30P12, DAPK1, ZMAT4, ZNF355P, FAM90A10, RBM11, SDHAF2, UPF1, PAK5, TNRC6C, OR8G7P, RBM26-AS1, FSTL5, SAXO6, PPFIA2, PREPL,
TTLL7, DSCAM-AS1, MYL7, CACNG8, TPTE, DPH2, RXRB, RNASEH1P2, PNPLA6, IP6K2, MRPL3, PRDX2, GOLGA8G, BPESC1, ARMH1, LMBR1, FREM3, POLI, GET1, CFAP44-AS1, RBP4, PTCHD4, RHBDD3, CDH10, KCND2,
C6orf15, CNR1, RMP64, SIVA1, NFKBIL1, CSTF3-DT, PCDHGB1, CFAP52, TBL2, SFTPD, NEU1, AP2A2, ARB2BP, RN7SL2, ETV5-AS1, PSMD1, CFAP95-DT, COQ3, PLPPR5, GABRA4, ZFAND4, LINC00467, TMEM200C, SEC61B, MIR656,
DYRK3, PCDHA7, UXT, LIPF, ABCA17P, MIR558, RPS10P2, SRP72P2, RGL4, ZNF30, TBC1D19, EEF1B2P4, GAPDHP45, MEPE, MAPRE1P3, BAZ2B, ZNF514, KRTAP5-9, LINC00398, UQCC5, ZCWPW2, WASH4P, PRSS44P, PRRT1, LYG2,
RALYL, JMJD4, RNU5F-4P, C1orf167, EXTL2, SDF2L1, MIR324, TDRP, TTLL10-AS1, ST13P16, TCERG1, CASTOR3P, WDR45B, MCM3AP-AS1, MYO3B, TBC1D3C, CFAP69, RAVER2, TRIM45, ACTN4P2, FRMPD2B, PCDH8P1, DNAJC24, KRTAP5-5, AIM2,
IFT56, CHST1, LINC00301, DNAJC18, IQUB, CFAP157, ITM2C, PNN, RFC1, SLC27A5, B3GAT2, PRSS29P, CFAP276, ATP6V1D, MAP2K7, ARF4P2, PTCH2, CCNH, AQP4-AS1, USH2A, TMEM258, HNRNPA1P71, PPEF1, TRAPPC3, PKIB,
ZDHHC13, PAXBP1, OR2L1P, HNRNPCP8, PCDHGA1, POLR3KP2, HEPACAM2, ATOSA, FAM90A24, ZCCHC17, EPHX4, TP53TG3, ALX3, MPPED2, DVL1, MGARP, TMF1, NUDT18, PHB1P7, KIAA0753, EP400, MMP24, RSPH14, CATSPER4, DCT,
SLC9A7, RPS18P9, SEC61A1, IGLV3-29, LRRC4C, RSPH10B, CCL26, GOLGA1, FAM66C, PTP4A1P1, KRTAP5-AS1, C19orf44, ARHGEF9, VBP1, AK4P6, CPO, LINC00336, SUGT1P3, RNU6ATAC3P, FRG1BP, SNORD104, HNRNPA1P12, LINC00685, AKT2, KCNT1,
REV1, DNAJC5, PMAIP1, CPEB3, TXNL4B, ZKSCAN2, CUTALP, CYTH2, ATP6V1C1, ANKRD31, LINC00658, RPL39P38, ASPHD2, TFAP2E, STRIP1, IFT57, SLC24A2, CYP4F30P, HIRAP1, SPEF1, ZNF525, FBXO8, PRPH2, IFT81, SRGAP3-AS4,
FAM222A-AS1, CDKN2B-AS1, STAMBPL1, DDX56, KIF2A, TAL2, HINFP, TUBB2B, ATP5MJ, SEPTIN3, OGDHL, ZSWIM5, KRTAP21-2, SHFL, RABGGTA, LRSAM1, LINC00488, ZNF706, CPNE4, VPS33B, C20orf96, HIGD1AP9, GPR179, NKTR, RPL6
